Organism: Aspergillus nidulans FGSC A4
Source: Gene Ontology annotations
Aspect: biological process
Evidence codes: IMP mutant phenotype

Genes annotated directly (3):
- mdpG: acts upstream of or within, IMP PMID:21658102
- orsA: acts upstream of or within, IMP PMID:20174687; IMP PMID:21658102
- stcA: acts upstream of or within, IMP PMID:21658102

GO term: o-orsellinic acid biosynthetic process
The chemical reactions and pathways resulting in the formation of o-orsellinic acid.
Identifier: GO:1900584
Synonyms: o-orsellinic acid anabolism; o-orsellinic acid biosynthesis; o-orsellinic acid formation; o-orsellinic acid synthesis
Parent terms: is a benzene-containing compound metabolic process; is a secondary metabolite biosynthetic process; is a phenol-containing compound biosynthetic process; is a monocarboxylic acid biosynthetic process
